# diluted coat color

Organism: Mus musculus
Source: Mouse Genome Informatics, Mammalian Phenotype annotations of single-gene genotypes

a coat color that appears lighter in intensity or paler than normal

Genes whose perturbation gives this phenotype (117):
- Ap3b1 (adaptor-related protein complex 3, beta 1 subunit): Ap3b1<pe>/Ap3b1<pe>; Ap3b1<tm1Sms>/Ap3b1<tm1Sms> PMID:11058094; Ap3b1<tm1Sms>/Ap3b1<tm1Sms> PMID:15537701; 12 more
- Ap3d1 (adaptor-related protein complex 3, delta 1 subunit): Ap3d1<mh>/Ap3d1<mh> PMID:4448900; Ap3d1<mh-2J>/Ap3d1<mh-2J> PMID:12647238; Ap3d1<m1Btlr>/Ap3d1<m1Btlr>
- Arcn1 (archain 1): Arcn1<nur17>/Arcn1<nur17> PMID:12955145; Arcn1<nur17>/Arcn1<nur17> PMID:20502676; Arcn1<m1Btlr>/Arcn1<m1Btlr>
- Atp7a (ATPase, copper transporting, alpha polypeptide): Atp7a<Mo-blo>/Y PMID:3385878; Atp7a<Mo-blo>/Atp7a<+>; Atp7a<Mo-blo>/Atp7a<Mo-blo>; 5 more
- Atp7b (ATPase, copper transporting, beta polypeptide): Atp7b<tx-J>/Atp7b<tx-J>; Atp7b<tx>/Atp7b<tx> PMID:6863890
- Bace2 (beta-site APP-cleaving enzyme 2): Bace2<tm1Bdes>/Bace2<tm1Bdes> PMID:23754390
- baln2: baln2/baln2
- baw: baw/baw
- Bcl2 (B cell leukemia/lymphoma 2): Bcl2<drn>/Bcl2<drn>
- Bloc1s3 (biogenesis of lysosomal organelles complex-1, subunit 3): Bloc1s3<rp>/Bloc1s3<rp> PMID:7203014
- Bloc1s4 (biogenesis of lysosomal organelles complex-1, subunit 4, cappuccino): Bloc1s4<cno>/Bloc1s4<cno> PMID:11110696
- Bloc1s5 (biogenesis of lysosomal organelles complex-1, subunit 5, muted): Bloc1s5<mu>/Bloc1s5<mu> PMID:15009730; Bloc1s5<mu-Btlr>/Bloc1s5<mu-Btlr>
- Bloc1s6 (biogenesis of lysosomal organelles complex-1, subunit 6, pallidin): Bloc1s6<pa>/Bloc1s6<pa> PMID:17807638; Bloc1s6<pa>/Bloc1s6<pa> PMID:12847290
- blst: blst/blst
- chtl: chtl/chtl; chtl<2J>/chtl<2J>
- Cidea (cell death-inducing DNA fragmentation factor, alpha subunit-like effector A): Cidea<tm1Pli>/Cidea<tm1Pli> PMID:24636991
- Corin (corin, serine peptidase): Corin<tm1Bamo>/Corin<tm1Bamo> PMID:18057101
- Dct (dopachrome tautomerase): Dct<slt>/Dct<slt>; Dct<slt-2J>/Dct<slt-2J> PMID:8530099; Dct<tm1(cre)Bee>/Dct<tm1(cre)Bee> PMID:15060160; 5 more
- dill: dill/dill
- dj: dj/dj
- Dlp2: Dlp2<1R>/Dlp2<+>
- Dlp3: Dlp3<1R>/Dlp3<+>; Dlp3<1R>/Dlp3<1R>
- Dnm1l (dynamin 1-like): Dlp1<1R>/Dlp1<+>
- Dock7 (dedicator of cytokinesis 7): Dock7<m>/Dock7<m>; Dock7<mnlt>/Dock7<mnlt> PMID:19202056
- dp (dilution-Peru): dp/dp
- Dtnbp1 (dystrobrevin binding protein 1): Dtnbp1<sdy>/Dtnbp1<sdy> PMID:1936982; Dtnbp1<sdy-Btlr>/Dtnbp1<sdy-Btlr>; Dtnbp1<sdy>/Dtnbp1<sdy>
- Eed (embryonic ectoderm development): Eed<lusk>/Eed<lusk>
- fe (faded): fe/fe PMID:3732403
- Fig4 (FIG4 phosphoinositide 5-phosphatase): Fig4<plt1>/Fig4<plt1> PMID:17572665; Fig4<plt1>/Fig4<plt1> PMID:21655088
- Fw: Fw/Fw<+>
- Fzd4 (frizzled class receptor 4): Fzd4<tm1Nat>/Fzd4<tm1Nat> PMID:11425903
- gand: gand/gand
- ge (greige): ge/ge
- Gena127: Gena127/Gena127<+>
- Ggt1 (gamma-glutamyltransferase 1): Ggt1<tm1Zuk>/Ggt1<tm1Zuk> PMID:8755578; Ggt1<dwg>/Ggt1<dwg>
- gri (grey intense): gri/gri PMID:11130986
- Hps1 (HPS1, biogenesis of lysosomal organelles complex 3 subunit 1): Hps1<ep>/Hps1<ep> PMID:6031677; Hps1<ep-7J>/Hps1<ep-7J>
- Hps3 (HPS3, biogenesis of lysosomal organelles complex 2 subunit 1): Hps3<coa-6J>/Hps3<coa-6J>; Hps3<coa>/Hps3<coa> PMID:3408670; Hps3<coa-7J>/Hps3<coa-7J>; 4 more
- Hps4 (HPS4, biogenesis of lysosomal organelles complex 3 subunit 2): Hps4<le>/Hps4<le> PMID:6031677
- Hps5 (HPS5, biogenesis of lysosomal organelles complex 2 subunit 2): Hps5<ru2-hz>/Hps5<ru2-hz>; Hps5<ru2-mr>/Hps5<ru2-mr>; Hps5<ru2-r>/Hps5<ru2-r>; 6 more
- Hps6 (HPS6, biogenesis of lysosomal organelles complex 2 subunit 3): Hps6<ru-7J>/Hps6<ru-7J>; Hps6<ru-Btlr>/Hps6<ru-Btlr>; Hps6<ru-6J>/Hps6<ru-6J>; 3 more
- Kit (Kit proto-oncogene receptor tyrosine kinase): Kit<W-f>/Kit<+> PMID:7683920; Kit<W-f>/Kit<W-f> PMID:469229; Kit<W-n>/Kit<+>; 12 more
- Kitl (kit ligand): Kitl<Sl-35H>/Kitl<Sl-35H> PMID:10932191; Kitl<Sl-36H>/Kitl<Sl-36H> PMID:10932191; Kitl<Sl-37H>/Kitl<Sl-37H> PMID:10932191; 36 more
- Krt4 (keratin 4): Krt4<Bcc1>/Krt4<+> PMID:16858417
- lgr (London grey): lgr/lgr
- Lgt: Lgt/Lgt; Lgt/Lgt<+>
- Lyst (lysosomal trafficking regulator): Lyst<bg-slt>/Lyst<bg-slt> PMID:13943454; Lyst<bg-14J>/Lyst<bg-14J>; Lyst<bg-grey>/Lyst<bg-grey> PMID:16518687; 16 more
- Mchm1: Mchm1/Mchm1
- Mcoln3 (mucolipin 3): Mcoln3<Va>/Mcoln3<+> PMID:12209292; Mcoln3<Va-J>/Mcoln3<+> PMID:4557539; Mcoln3<Va-J>/Mcoln3<Va-J> PMID:4557539; 1 more
- Mfsd12 (major facilitator superfamily domain containing 12): Mfsd12<gr>/Mfsd12<gr>
- Mitf (melanogenesis associated transcription factor): Mitf<Rorp>/Mitf<+> PMID:11929848; Mitf<mi-enu5>/Mitf<+> PMID:15081122; Mitf<mi-Mhdabcc2>/Mitf<+> PMID:15081122; 11 more
- Mkln1 (muskelin 1, intracellular mediator containing kelch motifs): Mkln1<Gt(OST448976)Lex>/Mkln1<Gt(OST448976)Lex> PMID:21482357
- Mlana (melan-A): Mlana<tm1.2Bee>/Mlana<tm1.2Bee> PMID:21943097
- Mlph (melanophilin): Mlph<ln>/Mlph<ln>; Mlph<ln-Btlr>/Mlph<ln-Btlr>; Mlph<ln-2Btlr>/Mlph<ln-2Btlr>
- Myo5a (myosin VA): Myo5a<d-n>/Myo5a<d-n> PMID:21508232; Myo5a<d-n2J>/Myo5a<d-n2J> PMID:9560409; Myo5a<d-l20J>/Myo5a<d-l20J> PMID:3141922; 27 more
- nur15: nur15/nur15 PMID:12955145
- nur16: nur16/nur16 PMID:12955145
- Oca2 (oculocutaneous albinism II): Oca2<p-6H>/Oca2<p-6H> PMID:5565073; Oca2<p-dn>/Oca2<p-dn>; Oca2<p-cp>/Oca2<p-cp>; 24 more
- Och (ochre): Och/Och; Och/Och<+>
- oda: oda/oda
- Pah (phenylalanine hydroxylase): Pah<m1Btlr>/Pah<m1Btlr>; Pah<em1Skym>/Pah<em1Skym> PMID:33790381
- Pax3 (paired box 3): Pax3<Sp-2H>/Pax3<+>
- plto: plto/plto
- Pmel (premelanosome protein): Pmel<tm1.1Sson>/Pmel<tm1.1Sson> PMID:21949658
- Pomc (pro-opiomelanocortin-alpha): Pomc<tm2Ute>/Pomc<tm2Ute> PMID:10470087; Pomc<tm1Sora>/Pomc<tm1Sora> PMID:15070780; Pomc<tm1Sora>/Pomc<+> PMID:15070780
- powder: powder/powder
- Pts (6-pyruvoyl-tetrahydropterin synthase): Pts<tm1Thny>/Pts<tm1Thny> PMID:12734191
- Rab27a (RAB27A, member RAS oncogene family): Rab27a<ash>/Rab27a<ash>; Rab27a<ash-N>/Rab27a<ash-N> PMID:6322428; Rab27a<m2Btlr>/Rab27a<m2Btlr>; 1 more
- Rab38 (RAB38, member RAS oncogene family): Rab38<m1Btlr>/Rab38<m1Btlr>; Rab38<tm1.1Ics>/Rab38<tm1.1Ics> PMID:31399401
- Rabggta (Rab geranylgeranyl transferase, a subunit): Rabggta<gm>/Rabggta<gm>
- rdp: rdp/rdp
- Rgsc1175: Rgsc1175/Rgsc1175<+>
- Rgsc1246: Rgsc1246/Rgsc1246<+>
- Rgsc1513: Rgsc1513/Rgsc1513<+>
- Rgsc1658: Rgsc1658/Rgsc1658<+>
- rgsc1904: rgsc1904/rgsc1904
- Rgsc71: Rgsc71/Rgsc71<+>
- Rgsc767: Rgsc767/Rgsc767<+>
- Rgsc779: Rgsc779/?
- Rgsc780: Rgsc780/?
- Rgsc796: Rgsc796/Rgsc796<+>
- Rgsc80: Rgsc80/Rgsc80
- rs (recessive spotting): rs/rs; rs<2J>/rs<2J>
- rslk: rslk/rslk; rslk<2J>/rslk<2J>
- Rxra (retinoid X receptor alpha): Rxra<pke>/Rxra<pke> PMID:16259011
- sea (sepia): sea/sea
- skc10: skc10/skc10 PMID:12955145
- skc12: skc12/skc12 PMID:12955145
- skc14: skc14/skc14 PMID:12955145
- skc19: skc19/skc19 PMID:12955145
- skc21: skc21/skc21 PMID:12955145
- skc22: skc22/skc22 PMID:12955145
- skc23: skc23/skc23 PMID:12955145
- skc6: skc6/skc6 PMID:12955145
- skc9: skc9/skc9 PMID:12955145
- Slc45a2 (solute carrier family 45, member 2): Slc45a2<uw-4J>/Slc45a2<uw-4J>; Slc45a2<uw-5J>/Slc45a2<uw-5J>; Slc45a2<uw-Btlr>/Slc45a2<uw-Btlr>; 12 more
- Slc7a11 (solute carrier family 7 (cationic amino acid transporter, y+ system), member 11): Slc7a11<sut>/Slc7a11<sut>
- smk: smk/smk
- Snai2 (snail family zinc finger 2): Snai2<tm2Grid>/Snai2<tm2Grid> PMID:12149208
- Sox10 (SRY (sex determining region Y)-box 10): Sox10<gt>/Sox10<gt> PMID:25399070
- Sox2 (SRY (sex determining region Y)-box 2): Sox2<lcc>/Sox2<+> PMID:12036291
- Spag9 (sperm associated antigen 9): Spag9<m1Btlr>/Spag9<m1Btlr>
- Src (src proto-oncogene, non-receptor tyrosine kinase): Src<tm1Sor>/Src<tm1Sor> PMID:1997203
- Szt2 (SZT2 subunit of KICSTOR complex): Szt2<Gt(XH662)Byg>/Szt2<Gt(XH662)Byg> PMID:19624305
- titanm: titanm/titanm
- tmgc14: tmgc14/tmgc14
- Tmgc18: Tmgc18/Tmgc18; Tmgc18/Tmgc18<+>
- tp (taupe): tp/tp; tp<3J>/tp<3J>; tp<6J>/tp<6J>; 2 more
- Tpcn2 (two pore segment channel 2): Tpcn2<em1Lwbch>/Tpcn2<em1Lwbch> PMID:36641477; Tpcn2<em1Lwbch>/Tpcn2<+> PMID:36641477
- Tyr (tyrosinase): Tyr<c-i>/Tyr<c-i>; Tyr<c-h>/Tyr<c-25H> PMID:4823665; Tyr<c-112K>/Tyr<c-ch> PMID:12215665; 28 more
- Tyrp1 (tyrosinase-related protein 1): Tyrp1<B-lt>/Tyrp1<B-lt> PMID:15415586; Tyrp1<B-lt>/Tyrp1<+> PMID:15415586; Tyrp1<B-lt>/Tyrp1<B-lt> PMID:1303241; 7 more
- Vac14 (Vac14 homolog (S. cerevisiae)): Vac14<ingls>/Vac14<ingls> PMID:19037259; Vac14<Gt(RRP155)Byg>/Vac14<ingls> PMID:19037259
- Vps33a (VPS33A CORVET/HOPS core subunit): Vps33a<bf>/Vps33a<bf>
- wad: wad/wad
- Wc (waved coat): Wc/Wc<+>
- Xmo4: Xmo4<1R>/Y
- Zeb1 (zinc finger E-box binding homeobox 1): Zeb1<Tw>/Zeb1<+> PMID:10669096

Identifier: MP:0000371
Synonyms: dilute coat; diluted coat colour; light coat color; light coat colour; pale coat color; pale coat colour
Parent terms: is a abnormal coat/hair pigmentation
